# SR-4559

Organism: Homo sapiens
Source: Probes & Drugs

Targets (4):
- ALDH1A1 (aldehyde dehydrogenase 1 family member A1): biochemical pActivity 4.5
- LMNA (lamin A/C): biochemical pActivity 4.8
- RORC (RAR related orphan receptor C): biochemical pActivity 4.9
- GAA (alpha glucosidase): biochemical pActivity 4.4
